Syndig1l
Mus musculus, miEAA, miRTarBase mature

microRNAs (3):
mmu-miR-3074-5p, mmu-miR-3113-5p, mmu-miR-691
